Organism: Mus musculus (genes given as human orthologs)
Source: Harmonizome dataset MPO Gene-Phenotype Associations
Set type: phenotype
Association: gene-phenotype associations from phenotyping studies of knockout mice
Measurement: association by various assays depending on phenotype

Genes (14):
- ABCA1 (ATP binding cassette subfamily A member 1)
- ABCA12 (ATP binding cassette subfamily A member 12)
- ABCG1 (ATP binding cassette subfamily G member 1)
- APOA1 (apolipoprotein A1)
- APOF (apolipoprotein F)
- CAV1 (caveolin 1)
- HP (haptoglobin)
- NCEH1 (neutral cholesterol ester hydrolase 1)
- NPC1 (NPC intracellular cholesterol transporter 1)
- NR1H2 (nuclear receptor subfamily 1 group H member 2)
- NR1H3 (nuclear receptor subfamily 1 group H member 3)
- P2RY13 (purinergic receptor P2Y13)
- RXRB (retinoid X receptor beta)
- SPTLC2 (serine palmitoyltransferase long chain base subunit 2)

Gene set: abnormal lipid metabolism
any anomaly in the chemical reactions and pathways involving a lipid, including metabolic, catabolic and biosynthetic processes (Mammalian Phenotype Ontology, MP_0013245)
Link: http://www.informatics.jax.org/searches/Phat.cgi?id=MP:0013245
